NEUROD1 (neuronal differentiation 1)
Homo sapiens, ChEA3 tissue library, pancreas

Content: genes co-expressed with the factor in samples of this tissue

Co-expressed genes (300):
CD200, INSM1, QDPR, CACNA2D1, STMN2, RIMBP2, NEURL1, NKX2-2, ISL1, HEPACAM2, CNIH2, MAFB, C14orf132, RAP1GAP2, SEZ6L, GLT8D2, TMEM63C, FAR2P2, VWA5B2, PPP1R1A, ST6GALNAC5, SLC25A53, GNAO1, MAN1A1, RTL5,
QPCT, KCNK16, SGCB, CELF3, FEV, ELAVL4, TSPAN7, MLXIPL, FAR2P3, SCG3, CFC1, APH1B, EPHX2, KCTD12, RP11-40A7.2, NPM2, TMEM196, GSTA4, AGT, PRRG2, SYT7, KCNH6, BEX4, TSPAN2, CDIP1,
TAGLN3, SCGN, AMACR, KIF5C, MAP6, GCH1, RAB3C, VPS37A, APLP1, PTPRN2, MYT1, KCNMB2, SLC4A8, ABCC8, GNG4, NAA20, PAX4, FAM174B, PDX1, ZNF204P, SLC16A12, GAD2, PABPC5, SERPINI1, PAX6,
ST8SIA3, ZCCHC18, BACE1, TMEM164, CEP15, HADH, FFAR1, CMTM8, SEC11C, PLAGL1, SNAP25, TUSC3, CAMK2B, SNRPN, KRT222, DMRTC1B, SPTSSB, ARNT2, CHST9, SLC29A4, PABIR1, GNG7, MICU3, ETFDH, MTERF2,
CDO1, FTCD, CBR4, TCTA, XKR7, UBE2QL1, FGF14, BEX1, DDC, ATP6AP2, CHGA, EDARADD, PLPP5, TRIQK, HOPX, CNRIP1, SSTR1, CACNA2D2, MAGEH1, PLXNC1, SLC8A2, PCP4, SLC25A4, RNF146, GPR148,
TPD52, TMEM59, MAPRE3, BEX2, GABARAP, RASGRF1, RTN1, TMEM17, RGS9, ARLN, PCSK2, UBXN4, ADCY1, RTBDN, TCEAL2, CRMP1, ERICH3, RAB9B, DACH1, TTR, CDK5R2, NMRK1, ANKH, ARMCX3, PTGDR2,
LY6H, OCIAD1, HDHD2, ACTL6B, CLCN4, NAP1L5, MAN1C1, ITFG1, FOXA2, HSD17B14, PRXL2A, RPH3AL, NDFIP1, CPNE4, RP11-111F5.5, LRRTM3, PIPOX, SLC6A4, REEP5, MEIS2, LINGO2, RP11-404K5.2, INA, KCNJ11, SYN1,
FAM222A, DNAJC18, SCAMP5, RAB29, CYYR1, PGRMC2, OTULINL, ABHD15, ELAPOR1, CRELD1, RAB26, SCP2, SLC7A8, GDAP1L1, PLCXD3, GALNT8, TMEM176A, ERP29, SLC30A8, CALY, PAK3, GLYATL3, SH3GL2, BTBD17, RAB3A,
ZNF781, IRX2, PDZK1, RASA4, TMEM176B, ACVR1C, ERO1B, ZKSCAN1, ERICH5, NDUFA5, RUNDC3A, ADGRA1, GPD1, ARX, SMIM30, CERKL, UNC13A, PKIB, MOB1B, TCEAL1, TCEAL3, C18orf32, HAO1, ADGRG2, CHN1,
RP11-385J1.3, UNC79, GIPR, DIRAS2, FAM174A, NOL4, NUDT9, MGST2, TMEM25, TMED6, ATP6AP1, JAKMIP1, CALM1, TCEAL4, GPR119, PGAP4, CCDC110, GPR142, SMARCA2, DACH2, FFAR4, RNF130, C1QL1, TMEM132B, SHISAL2B,
CD63, RIC3, LAMTOR3, STXBP1, NKAPL, SVIP, RGS17, NIPSNAP3A, SNAP91, GLT8D1, NDN, TSPAN12, NRCAM, NBDY, TMBIM4, CIMIP6, PRRT3, FUCA1, PPP3CB, GABRB3, SDC2, AP3B2, ATP6V1G1, CBLN4, TTC8,
HTR1F, CYB5D2, BTG3, TMSB15B, AIG1, ATP6V0A1, SMPD1, VAMP4, MYEF2, BEX5, CAMK2N1, GNG2, CASR, ENTPD3, PARM1, AMPH, GRIA2, SEZ6L2, HMGCLL1, TCEAL5, FANCF, KIF3A, CRH, ANKRD65, EPB41L3
